Organism: Mus musculus
Source: Gene Ontology annotations
Aspect: molecular function
Evidence codes: IEA electronic annotation; IMP mutant phenotype; ISS sequence or structural similarity

Genes annotated directly (2):
- Arv1 (ARV1 homolog, fatty acid homeostasis modulator): enables, IMP (part of cholesterol biosynthetic process; occurs in endoplasmic reticulum membrane) PMID:20663892; IMP (occurs in endoplasmic reticulum membrane) PMID:20663892; IMP (part of cholesterol biosynthetic process) PMID:26479315
- Osbp (oxysterol binding protein): enables, ISS; IEA

Further genes annotated to more specific terms (24):
- Osbpl2 (oxysterol binding protein-like 2)
- Abcg5 (ATP binding cassette subfamily G member 5)
- Stard4
- Apoe (apolipoprotein E)
- Star (steroidogenic acute regulatory protein)
- Stard5
- Npc1 (NPC intracellular cholesterol transporter 1)
- Gramd1b (GRAM domain containing 1B)
- Stard3
- Abca1 (ATP-binding cassette, sub-family A member 1)
- Apoa2 (apolipoprotein A-II)
- Scp2
- Pltp
- Apoa5 (apolipoprotein A-V)
- Npc2 (NPC intracellular cholesterol transporter 2)
- Abcg8 (ATP binding cassette subfamily G member 8)
- Apoa4 (apolipoprotein A-IV)
- Apob (apolipoprotein B)
- Gramd1c (GRAM domain containing 1C)
- Gramd1a (GRAM domain containing 1A)
- Mttp
- Apoa1 (apolipoprotein A-I)
- Abcg1 (ATP binding cassette subfamily G member 1)
- Tspo (translocator protein)

GO term: sterol transfer activity
Removes a sterol from a membrane or a monolayer lipid particle, transports it through the aqueous phase while protected in a hydrophobic pocket, and brings it to an acceptor membrane or lipid particle.
Identifier: GO:0120015
Synonyms: sterol carrier activity
Parent terms: is a lipid transfer activity
Child terms with annotated genes: cholesterol transfer activity (25)
